# PMC12227274-CUP-52-523-s001.pdf-1-CEBPA_CEBPA

Organism: Homo sapiens
Source: Harmonizome dataset Rummagene Transcription Factor Associations 2026
Set type: transcription factor
Association: gene-transcription factor associations from automated text-mining of biomedical literature
Measurement: association by text-mining

Genes (17):
CSF3R, CSNK1A1, CUL3, CENPA, CTNNB1, CHEK2, CTCF, CSF1R, CTLA4, CREBBP, CHEK1, CTNNA1, CIC, CRKL, CHD2, CHD4, CRLF2

Study: PMC12227274
